Organism: Mus musculus
Source: MSigDB 2026.2.Mm, Mammalian Phenotype Ontology

Members (7):
- Rarb (retinoic acid receptor, beta)
- Tgfb2 (transforming growth factor, beta 2)
- Notch2 (notch 2)
- Aldh1a3 (aldehyde dehydrogenase family 1, subfamily A3)
- Rxra (retinoid X receptor alpha)
- Stra6 (stimulated by retinoic acid gene 6)
- Cdkn2a (cyclin dependent kinase inhibitor 2A)

Set: MP_ABNORMAL_PRIMARY_VITREOUS_MORPHOLOGY
any structural anomaly in the fibrovascular mesodermal tissue located between the optic cup and lens vesicle that normally regresses during the development of the vitreous body
Exact source: MP:0009620
